hypertrophic cardiomyopathy 1
Danio rerio, Alliance of Genome Resources disease annotations

A familial hypertrophic cardiomyopathy that has material basis in heterozygous mutation in the MYH7 gene on chromosome 14q12.

Identifier: DOID:0110307
Synonyms: ASH; asymmetric septal hypertrophy; cardiomyopathy, familial hypertrophic 1; CARDIOMYOPATHY, HYPERTROPHIC, MIDVENTRICULAR, DIGENIC; CMH; CMH1
Parent terms: is a familial hypertrophic cardiomyopathy
Evidence codes: IEA electronic annotation

Associated genes (7):
- smyhc3 (slow myosin heavy chain 3): implicated via orthology, IEA based on MYH7 (Hsa), Myh6 (Mmu)
- smyhc1 (slow myosin heavy chain 1): implicated via orthology, IEA based on MYH7 (Hsa), Myh6 (Mmu)
- cav3 (caveolin 3): implicated via orthology, IEA based on CAV3 (Hsa)
- myh7l (myosin heavy chain 7-like): implicated via orthology, IEA based on MYH7 (Hsa)
- myh7 (myosin heavy chain 7): implicated via orthology, IEA based on MYH7 (Hsa), Myh6 (Mmu)
- myh6 (myosin, heavy chain 6, cardiac muscle, alpha): implicated via orthology, IEA based on Myh6 (Mmu)
- smyhc2 (slow myosin heavy chain 2): implicated via orthology, IEA based on MYH7 (Hsa), Myh6 (Mmu)
